ZNF28 (zinc finger protein 28)
Homo sapiens, ChEA3, Enrichr query co-occurrence library

Content: the 300 genes that most often appear with the factor in gene lists submitted for enrichment analysis

Co-occurring genes (298):
ZNF468, ZNF611, NCOA3, EGR1, ZNF83, LCOR, ZNF845, ZNF701, ZNF320, ZNF43, ZNF765, ZNF160, ZNF600, ZNF813, AURKB, ZNF816, ARHGAP42, ZNF91, ZNF708, ZNF417, PXDN, ZNF761, ZNF681, ZNF100, PRKCSH,
ZNF493, ZNF440, ZNF808, ZNF480, ZNF260, ZNF737, CPA4, ZNF615, ZNF429, ZNF614, SERPINB8, ZNF347, ZNF117, ZNF772, ZNF675, ZNF431, HHAT, FGFR1, ZNF529, THBS1, ZNF680, ZNF644, ZNF566, ZNF585B, ZNF254,
POLR1G, FEM1C, POPDC1, ZNF419, MTUS1, GNPDA1, ZNF107, ZNF253, ZNF616, DST, PDPK1, FZD9, HOOK2, BHLHE40, SMIM29, ZNF525, BRWD1, CDKN1A, PDE4DIP, TRAF3, PIGU, IL6ST, MELTF, EFNA2, COLEC11,
ZNF528, ZNF264, TP53INP1, HIPK3, ZNF678, LRIG1, SLC39A10, HOOK1, PGM2L1, HDAC9, LPP, ARRDC4, PMAIP1, ZNF607, ZNF568, ZNF415, CHD9, PCDHB16, CELSR1, CD2AP, MIER3, VEGFA, KMT2C, ZNF138, UHMK1,
POLR1B, VAV3, ATP7A, ARRDC3, ZDHHC20, ZNF587, PIK3R1, ZNF268, ZNF426, ZNF880, ZNF486, ZNF470, ATM, DDIT4, MDM2, ZNF606, CDK6, NAV2, FGD6, TAOK1, VCAN, ZNF267, ZNF85, ZNF613, YOD1,
BCLAF1, APBB2, RICTOR, CCNT2, ADM, FAT1, DUSP5, ZNF234, ZNF302, ZNF578, ARL5B, SLC7A11, SMARCAD1, SMG1, AGL, HYAL1, MACC1, ZNF567, INSL6, NFIB, CLOCK, CXCL10, DOCK9, ZNF841, ZNF430,
KLF12, EPRS1, TXNIP, NFAT5, HIF1A, MEF2C, RAB27B, ZNF136, FANCA, PTP4A1, DENND4C, SYTL2, RDX, CEMIP2, ZNF544, PRIM2, SP3, LRATD2, DTX3L, ZNF776, PTP4A3, FAM135A, ZFP30, HOOK3, APAF1,
NF1, APC, HBEGF, MAN1A1, ZNF92, ZNF549, LIFR, NR3C1, SKIL, VPS13C, SESN3, UTRN, MED13, ZNF585A, CREBRF, MGAT4A, FLNB, PHIP, ARL15, FNDC3A, SRCAP, IFIT3, SAMD9, ZNF443, SGK3,
ELK4, CYBRD1, KATNAL1, CCNG1, RNF144B, NIPBL, ZNF45, SYNE2, PRKACB, SIPA1L2, TMTC3, ITGA2, ZNF551, ZNF550, DMXL1, AFF1, PEG10, FOXN3, YWHAZ, ZNF141, ZNF329, TET2, DNAJC6, FOXO3, ROCK2,
EPSTI1, ZNF93, KPNA5, RIGI, DHX8, MYO5A, AHR, SOCS6, NRIP1, ANKRD12, MYOF, ZNF140, ZNF626, ZNF350, ZNF700, EPHA4, PIK3R3, DDX60, STAG2, ERBIN, BIRC6, ZNF420, ZNF562, ZNF227, ZNF577,
VSIG2, MINDY2, SACS, AK4, CXCL8, ZNF148, BMPR2, ZC3H6, IGSF3, DNAJB4, BCAT1, CPM, PRKCA, MYC, CHD1, KIF20B, ZNF121, ZNF460, MDM4, PKN2, ZNF292, KLHL28, HEATR5A, SYNJ2BP, TNPO1,
LMO7, IGF2BP2, SATB1, ZNF134, AHNAK2, ATP10D, ZFP14, EFNB2, BRWD3, ARID5B, TET1, FNIP1, MORC3, STRN, DDX60L, ZNF37A, GDF15, CDC42BPA, RGS2, AHCTF1, ATF3, CHD6, AKAP9
